Gene set: rhabdomyolysis
Species: Homo sapiens
Database: Enrichr library Enrichr Users Contributed Lists 2020
Set type: gene lists contributed by users
Resource: https://maayanlab.cloud/Enrichr

Genes (680):
A1CF, A4GNT, AADAT, ABAT, ABCA13, ABCA9, ABCC3, ABHD14B, ABL2, ACOT1, ACOT11, ACOT13, ACOT2, ACOT9, ACSF2, ACSL4, ACSM1, ACSM5, ACSS3, ACTN1, ADAM8, ADAMTS1, ADAMTS4, ADAMTS5, ADD3,
ADIG, ADIPOQ, ADM, ADORA2B, ADRM1, AFM, AFMID, AGMO, AK1, AKAP12, ALDH1L1, ALDH4A1, AMPD3, AMT, ANGPT1, ANGPTL4, ANGPTL7, ANPEP, ANXA1, ANXA3, APEH, APELA, APOD, APOE, AQP1,
AQP11, AQP4, AQP6, ARG2, ARHGAP18, ARHGAP24, ARPC1B, ASB9, ASL, ASNS, ASPA, ATF1, ATF3, ATF4, ATP13A3, ATP4A, ATP6V0A4, ATP6V0D2, ATP6V0E2, ATP6V1C2, AVPR2, B3GALNT1, B4GALNT1, BAG2, BAG3,
BBS2, BCAT2, BCL3, BCO2, BDH2, BHMT2, BIRC3, BLVRB, BMP7, BSND, BTG2, BTG3, C1RL, C7, C8A, CACNA2D2, CASR, CAST, CBR1, CCDC170, CCK, CCNL1, CD14, CD33, CD36,
CD44, CD68, CD74, CD93, CDH6, CDKL1, CDKN1A, CDT1, CEBPB, CEBPD, CELSR2, CENPT, CEP170, CEP192, CFD, CFI, CH25H, CHAC1, CHIC2, CHKA, CHST11, CIDEC, CKS1B, CLCA1, CLDN4,
CLDN8, CLEC2D, CLIC1, CLIC3, CMAS, CMBL, COLGALT2, COX7A1, CPE, CPEB1, CPN1, CREM, CSTB, CTSF, CTXN1, CXADR, CXCL12, CXCR2, CYFIP2, CYP24A1, DAO, DCAF11, DCAF13, DCXR, DDIT3,
DDO, DDX21, DHRS11, DHRS3, DLEC1, DNAJB4, DNAJB9, DNAJC28, DPEP1, DUSP10, DUSP4, DUSP5, DUSP8, DYNC2LI1, EAF1, EBP, EFHD2, EGF, EGFL6, EGR1, EGR2, EHD3, EIF2S2, EIF4EBP1, ELF3,
ELL, ELL2, ENTPD1, EPHA2, ESRRG, ETF1, ETS2, F2R, F2RL1, F3, FABP4, FADS1, FAH, FAM107A, FAM135A, FAM13A, FAM151A, FAM171B, FAM20C, FAM81A, FGB, FGF1, FGGY, FHOD3, FITM1,
FKBP5, FLNC, FLRT1, FN3K, FN3KRP, FOLH1, FOLH1B, FOSL1, GABRB3, GALM, GAMT, GAS6, GATM, GBE1, GC, GCH1, GCNT1, GDA, GDF15, GFRA1, GGCX, GIMAP4, GJA1, GLA, GLB1L2,
GLRX, GNL3, GPM6A, GPR155, GPRC5A, GRB7, GRTP1, GSTK1, GSTZ1, GTF2I, GTPBP4, HAAO, HACL1, HAVCR1, HDC, HESX1, HGSNAT, HLF, HMOX1, HNF1A, HNMT, HP, HPGD, HPGDS, HPR,
HPS5, HSD11B2, HSD17B2, HSP90AA1, HSP90AA4P, HSPB1, HYKK, ID4, IDH2, IER3, IER5, IFI44, IFNGR2, IFRD1, IFT122, IFT172, IGF2, IGF2BP2, IGFALS, IGFBP1, IGFBP4, IL17RB, IL1RN, IL2RG, IL34,
IL6, IMPACT, INPP5J, INSRR, IPCEF1, IPO7, IQGAP2, IRS1, ITGA1, ITGA8, ITGB8, ITPR2, JADE3, JMJD8, JUN, JUNB, KCNE1, KCNIP2, KCNJ1, KCNJ13, KIF2A, KL, KLF10, KLF5, KLF6,
KLHL3, KPNA2, KRT18, KRT20, KRT8, KYNU, LCN2, LGALS3, LGALS3BP, LHX1, LIN7A, LITAF, LLPH, LMAN2L, LONRF3, LRG1, LRP2, LRP4, LRP8, LRPAP1, LRRC31, LRRC32, LRRC59, LRRC61, LRRC66,
LRRFIP2, LRRK2, LRRN1, LYPLAL1, LYSMD3, LZTS3, MAF, MAFF, MAP1B, MAP3K6, MAP3K7CL, MAPK6, MED7, MEF2D, MEP1B, MGAM, MGAT3, MGAT4A, MGST1, MIOX, MLEC, MLKL, MORF4L2, MOSPD1, MPC2,
MPHOSPH6, MRPS18B, MTHFD1L, MTHFD2, MVP, MXRA8, NAA25, NAT1, NAT2, NEK6, NFIL3, NFKBIZ, NGEF, NIPAL1, NIPAL3, NIPSNAP1, NME3, NMRK1, NNT, NOP58, NOX4, NPAS2, NPL, NPNT, NPY1R,
NR3C2, NR4A1, NREP, NRG1, NT5DC3, NTF3, OAT, OGN, OLFM3, OSBPL10, OSMR, OXGR1, PAH, PAQR9, PCK1, PCMTD2, PCNA, PDE1A, PDE7B, PDK4, PDLIM7, PDP2, PDZK1, PDZK1P1, PER3,
PFKM, PGM1, PHLDA1, PHYHIP, PI4K2B, PINX1, PIR, PKP2, PLA2G5, PLAT, PLAUR, PLEC, PLEKHA6, PLEKHO1, PLIN2, PLK3, PLOD2, PLP2, PMEPA1, POLD4, POPDC3, POU3F3, PPARGC1A, PPP1R13L, PPP1R14B,
PPP1R15A, PPP1R16B, PPP1R1A, PPP1R1B, PPRC1, PRELP, PRKAR2B, PRKCQ, PRKX, PRKY, PRLR, PROCR, PRODH2, PROM1, PROM2, PROX1, PRPS2, PRR13, PRRG4, PSAT1, PSMA1, PSMA2, PSMA5, PSMC6, PSMD1,
PSMD12, PTER, PTGER3, PTGER4, PTGR2, PTGS2, PTP4A1, PTPN12, PTPN23, PTPRD, PTPRN, PTPRO, PVR, PXDC1, PXMP2, PZP, QDPR, QPRT, RAB11FIP3, RAB11FIP4, RAB17, RAB31, RAB3IL1, RAD18, RANBP3L,
RAP1GAP, RBBP9, RBM3, RBP4, RCAN1, RELL1, RETN, RHBDF2, RHOB, RHOBTB2, RHOC, RIOK3, RMDN2, RNF125, RNF152, RNF186, RNF223, RNMT, ROCK2, RRAS2, RSPH9, RTN4, RUNX1, S100A10, S100A6,
S1PR1, SARDH, SAV1, SBNO2, SCNN1G, SCP2, SEC24D, SEMA3B, SEMA7A, SERPINA6, SERPINE1, SFN, SFXN2, SGTB, SH3BP2, SHANK2, SHMT1, SHPK, SIAE, SIGLEC6, SIM1, SIRT3, SLC10A2, SLC10A5, SLC12A1,
SLC12A6, SLC16A1, SLC16A6, SLC17A2, SLC19A2, SLC1A1, SLC20A1, SLC22A13, SLC22A23, SLC22A7, SLC22A8, SLC23A1, SLC23A3, SLC25A19, SLC25A21, SLC25A22, SLC25A24, SLC25A35, SLC25A37, SLC26A4, SLC2A13, SLC2A4, SLC37A4, SLC38A2, SLC39A14,
SLC39A6, SLC44A4, SLC4A1, SLC4A4, SLC5A1, SLC5A12, SLC5A2, SLC5A6, SLC6A13, SLC6A19, SLC7A5, SLC7A7, SLC7A8, SLC9A8, SLIT2, SMARCA2, SMIM24, SMIM3, SMIM5, SMPD2, SMPDL3B, SNRPA1, SNX10, SNX29, SNX29P2,
SOCS3, SORD, SOSTDC1, SOX9, SPCS3, SPHK1, SPP1, SPRR1A, SPSB1, SQSTM1, SRD5A2, SRR, SRXN1, STAP1, STARD8, STAT1, STAT3, STK17B, STRADB, STXBP4, SUCO, SULT1C2, SUOX, SUSD2, SUSD4,
SV2A, SYNE4, SYPL2, TACSTD2, TBC1D15, TCEA3, TCF21, TET1, TEX30, TFAP2B, TGFBR1, TGIF1, TGM1, THBD, THNSL2, TIMP1, TINAG, TINAGL1, TIPARP, TJP2, TLDC2, TLN2, TM6SF2, TMCC3, TMED5,
TMEM117, TMEM174, TMEM207, TMEM25, TMEM252, TMEM260, TMEM45A, TMEM52B, TMEM53, TMEM64, TMEM72, TMEM86B, TNC, TNFAIP8, TNFRSF12A, TNFSF10, TOX3, TPM4, TRABD2B, TRIB1, TRIL, TRIM47, TRMT10A, TSPAN7, TTC36,
TTLL7, TTPA, TTPAL, TUBB6, TUFT1, TXNRD1, TYW3, UCP2, UGCG, UGDH, UNC5C, USP14, UTY, VAT1, VEPH1, VTCN1, WDR19, WNK4, WSB1, WWTR1, XIST, XYLB, ZC3H7A, ZCCHC9, ZDHHC21,
ZFAND2A, ZFAND5, ZFP36, ZSWIM4, ZWINT
